Organism: Candida tropicalis MYA-3404
Source: Gene Ontology annotations
Aspect: molecular function
Evidence codes: IEA electronic annotation

Genes annotated directly: enables, IEA (8):
REX2, CTRG_03968, CTRG_03530, KEM1, CTRG_03261, MRE11, RAT1, REX3

Further genes annotated to more specific terms (2):
PIF1, RRP6

GO term: exonuclease activity
Catalysis of the hydrolysis of ester linkages within nucleic acids by removing nucleotide residues from the 3' or 5' end.
Identifier: GO:0004527
Parent terms: is a nuclease activity; is a hydrolase activity, acting on ester bonds
Child terms with annotated genes: RNA exonuclease activity (2); 3'-5' exonuclease activity (2); 5'-3' exonuclease activity (2)
